# negative regulation of neutrophil activation

Organism: Canis lupus familiaris
Source: Gene Ontology annotations
Aspect: biological process
Evidence codes: IEA electronic annotation

Any process that stops, prevents or reduces the frequency, rate or extent of neutrophil activation.

Genes annotated directly (1):
- CLEC12A (C-type lectin domain family 12 member A): involved in, IEA

Identifier: GO:1902564
Synonyms: down regulation of neutrophil activation; down-regulation of neutrophil activation; downregulation of neutrophil activation
Parent terms: is a negative regulation of leukocyte activation; is a regulation of neutrophil activation
Regulates: negatively regulates neutrophil activation
